Organism: Homo sapiens
Source: Enrichr library Virus-Host PPI P-HIPSTer 2020
Set type: human proteins that interact, or are predicted to interact, with a virus or viral protein
Resource: http://phipster.org/

Genes (57):
- PSMB6 (proteasome 20S subunit beta 6)
- ATM (ATM serine/threonine kinase)
- YWHAB (tyrosine 3-monooxygenase/tryptophan 5-monooxygenase activation protein beta)
- TARS1 (threonyl-tRNA synthetase 1)
- BAG3 (BAG cochaperone 3)
- CTNNB1 (catenin beta 1)
- GRK2 (G protein-coupled receptor kinase 2)
- EGFR (epidermal growth factor receptor)
- YWHAH (tyrosine 3-monooxygenase/tryptophan 5-monooxygenase activation protein eta)
- THBS1 (thrombospondin 1)
- CD8A (CD8 subunit alpha)
- ERBB3 (erb-b2 receptor tyrosine kinase 3)
- PFAS (phosphoribosylformylglycinamidine synthase)
- SFN (stratifin)
- YWHAE (tyrosine 3-monooxygenase/tryptophan 5-monooxygenase activation protein epsilon)
- NPM1 (nucleophosmin 1)
- SQSTM1 (sequestosome 1)
- CSNK2A1 (casein kinase 2 alpha 1)
- YWHAG (tyrosine 3-monooxygenase/tryptophan 5-monooxygenase activation protein gamma)
- IGSF8 (immunoglobulin superfamily member 8)
- FLNA (filamin A)
- TERF2 (telomeric repeat binding factor 2)
- SUMO1 (small ubiquitin like modifier 1)
- SRC (SRC proto-oncogene, non-receptor tyrosine kinase)
- LILRB2 (leukocyte immunoglobulin like receptor B2)
- MSN (moesin)
- HSPA5 (heat shock protein family A (Hsp70) member 5)
- ERBB2 (erb-b2 receptor tyrosine kinase 2)
- STAT3 (signal transducer and activator of transcription 3)
- ENO1 (enolase 1)
- ITGA4 (integrin subunit alpha 4)
- BRCA1 (BRCA1 DNA repair associated)
- FN1 (fibronectin 1)
- B2M (beta-2-microglobulin)
- GRB2 (growth factor receptor bound protein 2)
- TERF1 (telomeric repeat binding factor 1)
- AP2A1 (adaptor related protein complex 2 subunit alpha 1)
- UBD (ubiquitin like modifier D)
- YWHAQ (tyrosine 3-monooxygenase/tryptophan 5-monooxygenase activation protein theta)
- VCAM1 (vascular cell adhesion molecule 1)
- APP (amyloid beta precursor protein)
- STAT1 (signal transducer and activator of transcription 1)
- RELA (RELA proto-oncogene, NF-kB subunit)
- HLA-A (major histocompatibility complex, class I, A)
- EP300 (EP300 lysine acetyltransferase)
- ARHGEF4 (Rho guanine nucleotide exchange factor 4)
- YWHAZ (tyrosine 3-monooxygenase/tryptophan 5-monooxygenase activation protein zeta)
- PIK3R1 (phosphoinositide-3-kinase regulatory subunit 1)
- NFKB1 (nuclear factor kappa B subunit 1)
- SUMO2 (small ubiquitin like modifier 2)
- KIR3DS1 (killer cell immunoglobulin like receptor, three Ig domains and short cytoplasmic tail 1)
- LILRB1 (leukocyte immunoglobulin like receptor B1)
- UBC (ubiquitin C)
- EZR (ezrin)
- CDK2 (cyclin dependent kinase 2)
- LGALS1 (galectin 1)
- TRIM21 (tripartite motif containing 21)

Gene set: Norovirus Hu/GII.4/NIHIC17.8/2013/USA capsid protein VP1 (gene: VP1)
